# ZNF428 (zinc finger protein 428)

Organism: Homo sapiens
Source: ChEA3 tissue library, endocrine glands
Content: genes co-expressed with the factor in samples of this tissue

Co-expressed genes (300):
SART1, SSBP4, PRR14, PIGQ, CHMP2A, LSR, AIP, ZNF579, TLE5, ZNF865, ACBD4, ENKD1, ABHD14B, TADA3, F8A1, TMEM141, DYNC2I2, COXFA4L2, PCGF2, TAF6L, ZNF580, NFKBIL1, RAB11B, MAP3K11, NHERF2,
RAB25, AGPAT1, CCDC106, AGPAT2, VWA1, DNAJB2, AC012314.1, AC012314.2, AC012314.3, AC012314.4, AC012314.5, AC012314.6, ABHD17A, SUPT5H, PAXX, FIZ1, PPDPF, PRR12, CRIP2, ZDHHC8, TMUB1, RING1, ASCC2, RAMP2, IGSF8,
SDF4, CAPNS1, ZNF768, RP11-848P1.7, PRKAR1B, LDOC1, AP1M2, KRTCAP2, XXCOS-LUCA11.5, HNRNPUL2, SIX5, PGAP3, C1QTNF5, GPR108, FKBP8, AKT1, NOXA1, CFAP298, GNL1, SIGIRR, PRKCSH, ZNF575, ECI1, TMEM259, RASD2,
ZNF524, CORO1B, RPL14, EFEMP2, CCHCR1, AC072052.7, CAMSAP3, RP4-798A17.5, FBXL16, EMD, TIMP1, DLX3, PPARD, CLDN3, MED25, S100A13, CHPF, COX4I2, FLOT1, DDAH2, SSH3, SLC38A10, GSDMD, LHPP, INO80E,
RPL8, ZNF219, UBE2QL1, STXBP2, CD164L2, FOXP4, TMEM129, TNFSF12, TRIR, ZBTB42, SYCE1L, S100A1, UBXN1, SCRN2, RPL29, ABHD12, KDELR1, ORMDL3, PRPF6, ARSA, HSPB1, NAALADL1, RNF224, HACL2, RABEP2,
TNIP2, CPTP, EMC10, SPRYD3, SOX18, GNB2, CLIC3, GIPC3, CD63, PTPA, LTBP3, CTBP1, UBA1, VARS2, ENTPD2, GTPBP6, TCEAL4, PABPN1, TRAPPC3, PFDN6, TNFSF13, ZNF467, XAB2, KRT18, SPATA20,
ZNF358, MZT2B, PRSS8, SH2B1, CNKSR1, TCEAL3, HNRNPA0, POLR2J, GPR4, PEX6, DAPL1, ASMTL, DENND6B, THAP7, SUSD2, SLC22A17, ATP13A1, TMEM125, RBM42, G6PC3, MARCKSL1, NAT14, DCST2, HIRIP3, WFDC2,
BTBD6, AGTRAP, INPP5K, CCDC61, FBRS, USF2, CYGB, CENPB, LYPLA2, ABHD14A, IGFBP6, KLK13, OR51E1, ATN1, TPPP3, TSTD1, S100A5, IL17RC, RBPMS, ZNF784, RPS4X, SCX, HRAS, CRTC2, DYNLRB2,
RPL24, RNF167, B3GALT6, EPS8L1, EEF1D, HCN4, ARL6IP4, MXD4, INHBB, SMARCD3, ZBTB22, LRCH4, CD248, EIF3C, MRPL38, GIT1, ZER1, ROM1, SORBS3, RALY, ELFN1, AUP1, FKBP2, RUSF1, GNAI2,
CASKIN2, SLC75A1, DRAP1, C3orf36, MED29, EVA1B, EFHD1, CDK11B, ABHD16B, PDAP1, MXRA8, RPL9P8, PFKL, ITPA, RSPO4, PRR29, LDLRAP1, ZMIZ2, OGFR, TCEA2, HEXD, PARP10, SLC25A6, MEN1, CTXN1,
TCTA, DNASE2, NMRAL1, VPS4A, NINJ1, WDR6, TMEM98, FPGS, NR1H2, ANAPC2, NAB2, NCSTN, PLEKHA4, CDIPT, ZNF319, PDE9A, VMA22, PCBP4, P4HTM, NT5C, DPP7, STX8, ADGRL1, CLDN7, RAB11FIP3,
SLC25A11, VSIG2, COQ8B, DVL3, UCK1, C2CD4D, PBX2, DNAJC4, PTMS, TNK2, MACROD1, UBXN6, INO80B-WBP1, YIPF2, IGFALS, DUS1L, GGT1, ITPK1, FBRSL1, TAF6, AGAP3, CTDNEP1, CENPS, THEM5, PLVAP
